Organism: Homo sapiens
Source: Harmonizome dataset DGIdb Drug Targets 2026
Set type: drug
Association: protein-drug associations by data aggregation and curation
Measurement: association by data aggregation

Genes (15):
- SLCO2A1 (solute carrier organic anion transporter family member 2A1)
- SLCO3A1 (solute carrier organic anion transporter family member 3A1)
- PTGER3 (prostaglandin E receptor 3)
- PTGER1 (prostaglandin E receptor 1)
- CATSPER2 (cation channel sperm associated 2)
- CATSPER4 (cation channel sperm associated 4)
- CATSPER3 (cation channel sperm associated 3)
- CATSPER1 (cation channel sperm associated 1)
- PTGER4 (prostaglandin E receptor 4)
- PTGER2 (prostaglandin E receptor 2)
- PTGFR (prostaglandin F receptor)
- PTGDR (prostaglandin D2 receptor)
- PTGDR2 (prostaglandin D2 receptor 2)
- TBXA2R (thromboxane A2 receptor)
- TSHR (thyroid stimulating hormone receptor)

Gene set: DINOPROSTONE
Link: https://dgidb.org/results?searchType=drug&searchTerms=DINOPROSTONE
